Organism: Candida dubliniensis CD36
Source: Gene Ontology annotations
Aspect: cellular component
Evidence codes: IEA electronic annotation

Genes annotated directly (1):
- TUB4 (gamma-tubulin): located in, IEA

GO term: outer plaque of mitotic spindle pole body
One of three laminate structures that form the mitotic spindle pole body; the outer plaque is in the cytoplasm.
Identifier: GO:0061499
Parent terms: is a outer plaque of spindle pole body; part of mitotic spindle pole body
